Selenotypus sp.: curated Gene Ontology annotations
Source: UniProt-GOA
Evidence codes: IDA direct assay; TAS traceable author statement

extracellular region (cellular component, GO:0005576)
- P0DRJ2 (Mu-theraphotoxin-Ssp1a): located in, IDA PMID:35002728

sodium channel inhibitor activity (molecular function, GO:0019871)
- P0DRJ2: enables, IDA PMID:35002728

toxin activity (molecular function, GO:0090729)
- P0DRJ2: enables, IDA PMID:35002728

venom-mediated inhibition of voltage-gated sodium channel activity (biological process, GO:0044493)
- P0DRJ2: involved in, IDA PMID:35002728

venom-mediated perturbation of transmission of nerve impulse (biological process, GO:0044487)
- P0DRJ2: involved in, IDA PMID:35002728

venom-mediated suppression of sensory perception of pain (biological process, GO:0044741)
- P0DRJ2: involved in, TAS PMID:35002728
